# NAEPA

Organism: Homo sapiens
Source: Probes & Drugs

Targets (5):
- FTL (ferritin light chain): biochemical pActivity 4.65
- FBXO3 (F-box protein 3): biochemical pActivity 4.6
- LPAR2 (lysophosphatidic acid receptor 2): agonist; biochemical pActivity 7.52
- LPAR1 (lysophosphatidic acid receptor 1): partial agonist; biochemical pActivity 6.71
- LPAR3 (lysophosphatidic acid receptor 3): agonist; biochemical pActivity 5.3
